# RvNR outer testSet nonzero glmnet coefficients alpha0.05 lambda0.081

Organism: Homo sapiens
Source: Enrichr library Enrichr Users Contributed Lists 2020
Set type: gene lists contributed by users
Resource: https://maayanlab.cloud/Enrichr

Genes (216):
AADACL3, ABI1, ACER1, ACY1, ADCY5, AJAP1, AMBP, ANGPT2, AP1AR, AP5M1, ARHGEF7, BANK1, BCL2A1, BRINP2, CADPS, CALCA, CATSPERH, CAVIN2, CD33, CDAN1, CDC20B, CDH2, CDH20, CGA, CHDH,
COX6A2, COX7B2, CPLX2, CRLF3, CST9, CST9L, CST9LP1, CSTF3, CUL9, DACT2, DCC, DLC1, DMRT1, DNAH9, EBF2, EFL1, EFNA2, EMSY, ENO4, ENPEP, EPHA3, EVX1, FAM135B, FARSB, FASTKD4,
FCN1, FCN2, FGFBP3, FGFR2, GCLM, GFRA1, GLDC, GNAT1, GOSR2, GPR26, GRXCR2, HES7, HHIPL2, HNRNPA3, HOXA4, HPGD, HS3ST3A1, IGFBP3, IGSF21, INSIG1, ITGA7, ITIH5, KCNAB1, KCND2, KCNH7,
KCNQ3, KCNU1, KIF23, KLF14, KLF15, KLHL14, KNDC1, LACC1, LAP3, LCORL, LRIT1, LRRC20, LYNX1, LYNX1-SLURP2, MAB21L3, MAD1L1, MAP1LC3B, MAP1LC3B2, MBD3L1, MC2R, MCOLN2, MEX3C, MIR124-2, MLC1, MOXD1,
MRPL46, MYCBPAP, NKX1-1, NOG, NOTCH2, NRIP1, NUP93, OR1D2, OR1D4, OR1D5, OR2B6, OR56B1, OR5AR1, OTOP1, PARD6G, PAX2, PAX7, PCDHA13, PCDHB10, PCDHB4, PCDHB9, PCDHGA12, PCDHGA9, PCDHGB2, PCDHGB8P,
PCNX1, PDIA5, PDLIM3, PERP, PID1, PIWIL1, PLA2G2E, PLA2G5, PLCH1, PPARD, PPP1R15B, PPP1R1C, PRDM2, PRKN, PRMT2, PTCHD3, PTPRG, RAMP1, REG3A, REG3G, RERG, RESP18, RETREG3, RNF212, RPE65,
RPL13, RPRD1B, RSAD1, RSF1, RSU1, SALL1, SBF1, SCARF2, SHE, SHISA2, SIAH2, SIGLEC6, SIX2, SLC16A7, SLC1A6, SLC22A2, SLC37A2, SLIT3, SND1, SORCS1, SPAG9, SPON1, SPP2, SRD5A2, SRRM1,
SRSF10, SRSF6, STAT3, STEAP4, STK32C, SUCLA2, TAS2R16, TFAP2C, TIAM1, TM4SF4, TMEM108, TMEM114, TMEM132D, TMPRSS13, TNFAIP3, TPK1, TPO, TREML1, TRIM10, TRNAU1AP, TSHZ3, UTP18, VWA5B1, WFS1, WNK1,
WSCD1, ZFP64, ZFPM2, ZFYVE28, ZNF117, ZNF420, ZNF490, ZNF595, ZNF648, ZNF708, ZNF716, ZNF718, ZNF726, ZNF728, ZNF732, ZNF90
